GO term: anterior lateral line nerve development
Species: Danio rerio
Database: Gene Ontology annotations
Description: The process whose specific outcome is the progression of the anterior lateral line nerve over time, form its formation to the mature structure. The anterior lateral line nerve contains efferent axons that innervate hair cells of the ALL and afferent axons that project to an octavolateralis column in the hindbrain. The octavolateralis column consists of the medial octavolateralis nucleus (MON), the caudal octavolateralis nucleus, and the magnocellular nucleus.
Identifier: GO:0048909
Synonyms: ALLN development; nALL development; rostral lateral line nerve development
Parent terms: is a lateral line nerve development; part of anterior lateral line system development
Child terms with annotated genes: anterior lateral line nerve glial cell differentiation (2)
Aspect: biological process
Evidence codes: IMP mutant phenotype

Genes annotated directly (1):
- neurog1 (neurogenin 1): acts upstream of or within, IMP PMID:20171200

Further genes annotated to more specific terms (2):
- erbb3b (erb-b2 receptor tyrosine kinase 3b)
- nsfa (N-ethylmaleimide-sensitive factor a)
